Gene list: occluding junction
Species: Homo sapiens
Database: Harmonizome dataset LOCATE Curated Protein Localization Annotations
Description: A cell-cell junction that seals cells together in an epithelium in a way that prevents even small molecules from leaking from one side of the sheet to the other. (Gene Ontology, GO_0070160)
Link: http://locate.imb.uq.edu.au/searchpages/HumanGO:0070160.shtml
Set type: cellular component
Association: protein-cellular component associations from low-throughput or high-throughput protein localization assays
Measurement: association by data aggregation

Genes (25):
- MTDH (metadherin)
- ILK (integrin linked kinase)
- CLDN1 (claudin 1)
- CLDN5 (claudin 5)
- WNK4 (WNK lysine deficient protein kinase 4)
- CLDN10 (claudin 10)
- CLDN9 (claudin 9)
- CLDN2 (claudin 2)
- ARHGAP17 (Rho GTPase activating protein 17)
- PTPRS (protein tyrosine phosphatase receptor type S)
- CLDN11 (claudin 11)
- SYNPO (synaptopodin)
- AMOT (angiomotin)
- FIS1 (fission, mitochondrial 1)
- CLDN15 (claudin 15)
- VAPA (VAMP associated protein A)
- CLDN16 (claudin 16)
- PARD6A (par-6 family cell polarity regulator alpha)
- PARD3B (par-3 family cell polarity regulator beta)
- CLDN14 (claudin 14)
- TJP1 (tight junction protein 1)
- CLDN3 (claudin 3)
- CLDN6 (claudin 6)
- JAM2 (junctional adhesion molecule 2)
- PALS1 (protein associated with LIN7 1, MAGUK p55 family member)
